Organism: Homo sapiens
Source: GenCC gene-disease validity submissions

Genes (1):
- APOB (apolipoprotein B): definitive (autosomal dominant, Ambry Genetics); definitive (autosomal dominant, ClinGen) PMID:2563166 PMID:3477815; strong (autosomal dominant, Genomics England PanelApp); strong (autosomal dominant, Labcorp Genetics (formerly Invitae)) PMID:20145306 PMID:20506408; 1 more

Disease: hypercholesterolemia, autosomal dominant, type B
Identifier: MONDO:0007751
